# UDP-xylose transmembrane transporter activity (GO:0005464)

Organism: Mus musculus
Source: miEAA, GO Annotations indirect mature

microRNAs (1):
mmu-miR-19b-3p
